GO term: D-amino-acid oxidase activity
Species: Candidozyma auris
Database: Gene Ontology annotations
Description: Catalysis of the reaction: a D-alpha-amino acid + H2O + O2 = a 2-oxocarboxylate + H2O2 + NH4+.
Identifier: GO:0003884
Parent terms: is a primary methylamine oxidase activity
Aspect: molecular function
Evidence codes: IEA electronic annotation

Genes annotated directly: enables, IEA (4):
B9J08_004263 B9J08_005061 B9J08_004666 B9J08_002089
